Organism: Homo sapiens
Source: miEAA, NPInter mature

microRNAs (17):
hsa-miR-1197, hsa-miR-1228-3p, hsa-miR-124-3p, hsa-miR-154-3p, hsa-miR-3151-5p, hsa-miR-3173-3p, hsa-miR-4261, hsa-miR-4268, hsa-miR-4269, hsa-miR-485-3p, hsa-miR-487a-3p, hsa-miR-497-3p, hsa-miR-513b-5p, hsa-miR-588, hsa-miR-603, hsa-miR-665, hsa-miR-940

microRNA set: SGSM2
